microRNA set: NONMMUG013238
Species: Mus musculus
Database: miEAA, NPInter mature

microRNAs (2):
mmu-miR-351-5p, mmu-miR-488-3p
